microRNA set: mir-3470
Species: Mus musculus
Database: miEAA, miRBase Family precursor

microRNAs (2):
mmu-mir-3470a mmu-mir-3470b
